ZNF235 (zinc finger protein 235)
Homo sapiens, ChEA3 tissue library, all tissues

Content: genes co-expressed with the factor in samples of this tissue

Co-expressed genes (300):
RP11-189G24.2 USP8P1 MICD RP11-757G14.3 GVINP2 RP1-34B20.4 ZNF227 RP11-482L11.1 EXOC1 HSBP1L1 SLCO1B7 EPHA6 HNRNPA1P72 RPL22P19 RP11-359H18.2 RP13-93L13.1 RP11-434I12.5 RPL5P16 TAC1 DTWD1 CTD-2666L21.1 PCBP2P1 DIP2C-AS1 IKZF4 H4C8
RP11-681L4.2 SNAI3 PCDHA10 KRT18P57 TMEM138 KANSL1 HLA-W OR4G3P RP11-619A10.1 TRPV5 NKAIN2 ABHD17AP6 EPC1 TET1P1 POLR1HASP SNRPCP4 ZNF253 H4C10P ZNG1B ZNF43 TCF23 CTD-2554C21.2 MINDY4 RP11-310H4.6 EXOC8
MTNR1A AKAP5 ZNF2 POGLUT1 RP11-137J7.3 TRIM73 RP1-76C18.1 CLK4 PUS10 PES1P2 DYNLT2 HDAC2 RBBP6 TIGD7 ALG1L12P C17orf75 PPIP5K2 ZNF329 SLC25A5P6 RAB11FIP2 FOXL2NB CRYBB2P1 OR51Q1 RP11-447H19.3 PSMC1P7
ZNF419 CLCN2 C19orf67 ZNF619 PCDHGA8 ZNF814 CCDC150 ZNF570 VMA12 RP11-1281K21.1 RPL13P TRIM59 MCF2L2 YWHAQP5 RPAP2 ASB3 SLC17A8 PGBD2 AF111168.1 ZNF519 ZNF93 RPL3P2 USP33 VMA21 CCDC122
RP11-480I12.9 ZBTB8B LHFPL5 COX18 H2BC8 GGT8P RP5-1000K24.2 ZNF597 SRP9 CLK1 ODF2L USP37 ZBTB25 CCDC62 ZNF626 SUGT1 RFTN2 RPL21P43 CNTNAP3B ZNF382 CABP4 ZNF431 SRSF12 BMS1P17 RP11-795F19.5
CFAP92 STXBP4 ZNF577 SRSF10 RP11-307A17.2 CCDC30 SHPRH RP11-744K17.3 TLL2 ZNF20 CBR4 TIGD1 ZNF260 NUDCD2 CTD-3105H18.18 COA1 ZNF793 RASGRP3 MIPOL1 ZNF835 EYS PSMG4 PKD1L3 GDAP2 TDP1
CRYZL1 ZC3H14 DENND4A POU5F2 ZNF442 CPLX4 DNAJC24 C21orf91 MTRF1 KCNK4 LDHAL6CP CCT6B ZC3H11B ADAMTSL3 CDRT15P1 C12orf60 LINC02898 ZNF567 U91328.2 C4orf36 ZNF549 OR7A5 SRP14 HCAR1 CHRNA7
TANK RP11-565J7.1 ZNF773 ZNF518A RP11-690D19.1 ZNF788P BBS12 TXNL1 ZNF674 AC004837.3 SMIM8 CCDC90B AL365202.1 TMEM266 TCP1P1 RP11-460N20.7 KIAA1328 POC5 H2BC16P SP4 ZNF285 RP11-551L14.4 ZNF675 RAB2B CTC-338M12.13
ZNF84 RPL29P28 ZNF136 RP11-102M11.1 ZBTB6 AMN1 SPRYD4 POLN SLC19A4P DNAH10OS SLFN12L TAF7 DUSP19 PACRGL RP11-474L23.3 ZNF451 SKP1 FOXN2 SPATA6L MAGEB16 RO60 ADGRD2 FRK PCDHA4 ZNF8
ZNF684 INTU MKRN9P C2orf92 RPS6KL1 TCEANC2 PIWIL4 P2RX5-TAX1BP3 ZNF721 FBXO15 RP11-927P21.8 CTXND1 CTC-281F24.3 DPH6 RP11-52B19.10 ZRANB3 DNAJC18 XKR9 RP11-616L12.4 KIAA1958 PSMA3 EXOSC3 TXNRD2 PTBP2 MED28
HAUS3 ZNF44 OLA1P3 WDR75 ZNF99 CLLU1 MTPAP HSF2 ZNF555 MORN3 OTUD6A MTRR ZNF425 PDE6A FAM228B RP11-526A4.1 NUP42 SUPT20H ASPA CFL1P1 ZNF596 CRBN CLN5 STRC ZNF273
ZNF615 PUM1 RP11-119D9.4 SLC1A3 OR7D2 CFAP69 IFT22 PIGFP2 RPL35AP23 GTF2IRD2 RCHY1 C1orf167 H3-3B HAUS1 RP11-230C9.1 ZNF713 HBS1L MTRFR PGBD1 OR4A14P ZNF311 CRB1 RGPD5 RRN3P1 EIF4E3
